Set: PMC1609340__F1
Species: Homo sapiens
Database: Harmonizome dataset PFOCR Pathway Figure Associations 2024
Description: Outline of the TLR signalling pathway (Pathway Figure Optical Character Recognition, )
Study: PMC1609340
Link: https://pfocr.wikipathways.org/figures/PMC1609340__F1.html
Set type: pathway
Association: protein-pathway associations extracted from figures in published literature
Measurement: association by literature curation

Genes (13):
TANK, TLR2, TLR9, TLR4, IRAK1, TBK1, IRF7, TNF, TIRAP, IRF3, TAB2, TLR3, MYD88
